Organism: Mus musculus
Source: Gene Ontology annotations
Aspect: biological process
Evidence codes: IBA biological aspect of ancestor; IDA direct assay; IEA electronic annotation; IGI genetic interaction; IMP mutant phenotype; ISO sequence orthology; ISS sequence or structural similarity; NAS non-traceable author statement

Genes annotated directly (19):
- Cfhr2: involved in, IBA
- Cfp: involved in, NAS PMID:23901101
- C8a: acts upstream of or within, ISO | involved in, ISS; IBA; ISO
- Hc: involved in, ISO
- C2: acts upstream of or within, ISO | involved in, IEA; IBA; ISO
- Cfh: acts upstream of or within, IMP PMID:15574507; IMP PMID:17517971; IMP PMID:17921253; IDA PMID:19411110; 5 more | involved in, IBA; ISO
- C8b: involved in, ISS; IBA; IEA; ISO
- C4b: acts upstream of or within, IMP PMID:12421924 | involved in, IEA; ISS; IBA
- C6: involved in, IBA; ISO
- C9: involved in, ISS; IBA; IEA; ISO
- C4a: acts upstream of or within, IDA PMID:1438267; IDA PMID:8133084 | involved in, IEA
- C7: involved in, IBA; IEA; ISO
- Cr1l: acts upstream of or within, IMP PMID:20675597
- C3: acts upstream of or within, IDA (occurs in plasma) PMID:18947875; IMP PMID:25284781; ISO | involved in, IEA; IBA; ISO
- Colec11 (collectin sub-family member 11): involved in, ISO
- AI182371 (expressed sequence AI182371): involved in, IEA; ISO
- Cfi: involved in, IMP PMID:18202746
- Cfhr4: involved in, IBA; ISO
- C8g: involved in, IEA; ISS; ISO

Genes annotated directly: acts upstream of or within, ISO | involved in, IEA (7):
- C1ra
- C1rb
- C1s1
- C1s2
- Cfb
- Masp1 (MBL associated serine protease 1)
- Masp2 (MBL associated serine protease 2)

Genes annotated directly: acts upstream of or within, ISO (5):
Clu Gzmk Cd59b Mbl2 Cd59a

Complexes and other annotated entities (5):
- Alternative pathway C3 convertase complex C3bBb: involved in, NAS PMID:27031863
- Alternative pathway fluid-phase C3 convertase complex C3(H2O)Bb: involved in, NAS PMID:27031863
- Alternative pathway pathogen cell-bound C3 convertase complex C3bBbP: involved in, NAS PMID:23901101
- Alternative pathway pathogen cell-bound C5 convertase complex C3bBbC3bP: involved in, NAS PMID:23901101
- Alternative pathway solid-phase C5 convertase complex C3bBbC3b: involved in, NAS PMID:27031863

Further genes annotated to more specific terms (20):
Ighe, C1qb, Ighg2a, Crp, Krt1, C1qa, Cr2, Cfd, Ighm, Ighg3, C1qc, Ighg2c, Ighg1, Colec10, Mbl1, Ighg, Igha, Fcnb, Ighg2b, Fcna

GO term: complement activation
Any process involved in the activation of any of the steps of the complement cascade, which allows for the direct killing of microbes, the disposal of immune complexes, and the regulation of other immune processes; the initial steps of complement activation involve one of three pathways, the classical pathway, the alternative pathway, and the lectin pathway, all of which lead to the terminal complement pathway.
Identifier: GO:0006956
Synonyms: complement cascade; complement response
Parent terms: is a immune effector process; is a activation of immune response; is a humoral immune response
Child terms with annotated genes: complement activation, lectin pathway (17); activation of membrane attack complex (12); complement activation, alternative pathway (9); complement activation, classical pathway (23); complement activation, GZMK pathway (13)
